# Gingival fibromatosis-hypertrichosis syndrome ORPHA:2026

Organism: Homo sapiens
Source: Enrichr library Orphanet Augmented 2021
Set type: genes associated with a disease
Resource: http://www.orphadata.org/

Genes (101):
ABCA10, ABCA5, ABCA6, ABCA9, ABCC9, ACACB, ACADSB, AK9, AKAP9, AMY2B, ANGPTL1, ANKRD12, AP000769, ASPA, ATG2B, ATOSA, ATP10B, ATXN1, BAZ2B, BCLAF3, BCO2, BLTP1, BRD10, BRWD1, CARF,
CATSPER2, CCDC125, CCDC186, CCDC30, CFAP44, CFAP69, CFLAR, CLK1, CLK4, CLN5, CPEB3, CPEB4, CREBRF, CYP3A5, CYP4V2, DENND4A, DOP1A, ECHDC2, FAM47E, FBXO3, FMO5, FRK, GOLGB1, GPR155, GTF2IRD2B,
HYCC2, KANSL1L, KAT2B, KLHDC1, KLHL24, KMT2C, LNPEP, LONP2, LYST, MAP3K2, MON2, MUC20, N4BP2L2, NR3C2, ODF2L, PCMTD1, PHC3, PIK3R1, PZP, RALGAPA1, RNF103, RNF19A, RNPC3, RORA, RPS6KA5,
SAR1B, SCAPER, SLC25A16, SLC60A1, SMARCA2, SNRPGP4, SOS2, SPATA6L, SPEF2, SYNE1, SYNE2, TOGARAM1, TRMT9B, VPS13C, VPS13D, XAF1, XRN1, YPEL2, ZBTB20, ZC3H6, ZNF224, ZNF280D, ZNF44, ZNF471, ZNF493,
ZNF540
